Organism: Mus musculus
Source: Enrichr library CellMarker 2024
Set type: marker genes of a cell type
Resource: http://bio-bigdata.hrbmu.edu.cn/CellMarker/

Genes (24):
Cxcr5 Uxt Bank1 Plcg2 Cd79a Pou2af1 Ralgps2 Ms4a1 Rubcnl Pou2f2 P2rx5 Hvcn1 Pax5 Cd22 Niban3 Cd79b Fcrla Ccr6 Bcl11a Cd37 Blk Irf8 Cd19 Blnk

Set: B Cell Skin Mouse
